Organism: Mus musculus
Source: Mouse Genome Informatics, Mammalian Phenotype annotations of single-gene genotypes (part 2 of 2)
Further genes annotated only to more specific terms: 876

Genes whose perturbation gives this phenotype, continued:
- Itgb2: Itgb2<tm1Bay>/Itgb2<tm1Bay> PMID:8700894
- Jak2: Jak2<tm1.2Ble>/Jak2<+> PMID:20541703; Jak2<tm1.1Jlvl>/Jak2<tm1.1Jlvl> PMID:20472827
- Jak3: Jak3<X887Y>/Jak3<X887Y> PMID:16878135; Jak3<tm1Ljb>/Jak3<tm1Ljb> PMID:10419884
- Katnal1: Katnal1<em1(IMPC)Tcp>/Katnal1<em1(IMPC)Tcp>
- Kbtbd11 (kelch repeat and BTB (POZ) domain containing 11): Kbtbd11<em1(IMPC)Wtsi>/Kbtbd11<em1(IMPC)Wtsi>
- Kcna10: Kcna10<em3(IMPC)Mbp>/Kcna10<+>
- Kcnh8: Kcnh8<em1(IMPC)Mbp>/Kcnh8<em1(IMPC)Mbp>
- Kcnn4: Kcnn4<em1(IMPC)Ccpcz>/Kcnn4<em1(IMPC)Ccpcz>
- Kcnt1: Kcnt1<em1(IMPC)Mbp>/Kcnt1<em1(IMPC)Mbp>
- Kif16b (kinesin family member 16B): Kif16b<em1(IMPC)Ccpcz>/Kif16b<em1(IMPC)Ccpcz>
- Kl: Kl<m1Anu>/Kl<m1Anu>
- Klf13: Klf13<tm1Kren>/Klf13<tm1Kren> PMID:17442931
- Klhl1: Klhl1<em1(IMPC)Ccpcz>/Klhl1<em1(IMPC)Ccpcz>
- Klhl6: Klhl6<tm1Sato>/Klhl6<tm1Sato> PMID:16166635; Klhl6<em1(IMPC)Ccpcz>/Klhl6<em1(IMPC)Ccpcz>
- Klk8: Klk8<em1(IMPC)Ccpcz>/Klk8<em1(IMPC)Ccpcz>
- Klrk1: Klrk1<em1(IMPC)Mbp>/Klrk1<em1(IMPC)Mbp>
- Kpna2: Kpna2<em1(IMPC)Mbp>/Kpna2<+>
- Krt1: Krt1<em1(IMPC)Ccpcz>/Krt1<em1(IMPC)Ccpcz>
- Krt34: Krt34<em1(IMPC)Ccpcz>/Krt34<em1(IMPC)Ccpcz>
- Krt72: Krt72<em1(IMPC)Ccpcz>/Krt72<em1(IMPC)Ccpcz>
- Krtap7-1: Krtap7-1<em1(IMPC)Ccpcz>/Krtap7-1<em1(IMPC)Ccpcz>
- Krtap9-5: Krtap9-5<em1(IMPC)Ccpcz>/Krtap9-5<em1(IMPC)Ccpcz>
- Larp1: Larp1<em1(IMPC)Mbp>/Larp1<+>
- Lat: Lat<tm2.1Mal>/Lat<tm2.1Mal> PMID:12970761
- Lbr: Lbr<ic-J>/Lbr<ic-J> PMID:17403717
- Lemd2: Lemd2<em1(IMPC)Bay>/Lemd2<+>
- Lgr6: Lgr6<em1(IMPC)Ccpcz>/Lgr6<em1(IMPC)Ccpcz>
- Lhx5: Lhx5<em1(IMPC)Ccpcz>/Lhx5<+>
- Lipa: Lipa<tm1Hodu>/Lipa<tm1Hodu> PMID:11290820
- Lipt1: Lipt1<em1(IMPC)Bay>/Lipt1<+>
- Lmod3: Lmod3<em1(IMPC)Mbp>/Lmod3<+>
- Loricrin: Loricrin<tm1.1(KOMP)Vlcg>/Loricrin<+>
- Lrig3 (leucine-rich repeats and immunoglobulin-like domains 3): Lrig3<em1(IMPC)Ccpcz>/Lrig3<em1(IMPC)Ccpcz>
- Lrrc17: Lrrc17<em1(IMPC)Ccpcz>/Lrrc17<em1(IMPC)Ccpcz>
- Lrrc8c: Lrrc8c<em1(IMPC)Mbp>/Lrrc8c<em1(IMPC)Mbp>
- Lrrtm2: Lrrtm2<em1(IMPC)Mbp>/Lrrtm2<em1(IMPC)Mbp>
- Lta: Lta<tm1Dch>/Lta<tm1Dch> PMID:12446781; Lta<tm1Jods>/Lta<tm1Jods> PMID:9565643; Lta/Tnf<tm1Jods>/Lta/Tnf<tm1Jods> PMID:9368616; 3 more
- Ltb: Ltb<tm1Kpf>/Ltb<tm1Kpf> PMID:12446781; Ltb<tm1Kpf>/Ltb<tm1Kpf> PMID:10586051; Ltb<tm1Flv>/Ltb<tm1Flv> PMID:9133428; 3 more
- Ltbp3: Ltbp3<em1(IMPC)Ccpcz>/Ltbp3<+>
- Ltbr: Ltbr<tm1Kpf>/Ltbr<tm1Kpf> PMID:9697836; Ltbr<tm1Mmat>/Ltbr<tm1Mmat> PMID:21441458
- Luc7l: Luc7l<em1(IMPC)Mbp>/Luc7l<em1(IMPC)Mbp>
- Lyn: Lyn<tm1Tya>/Lyn<tm1Tya> PMID:7584145
- Maf: Maf<em1(IMPC)Mbp>/Maf<+>
- Man2a1: Man2a1<tm1Jxm>/Man2a1<tm1Jxm> PMID:11158608
- Map3k14: Map3k14<tm1Rds>/Map3k14<tm1Rds> PMID:11251123
- Mapkapk3: Mapkapk3<em1(IMPC)Ccpcz>/Mapkapk3<em1(IMPC)Ccpcz>
- Marchf3: Marchf3<tm1b(EUCOMM)Hmgu>/Marchf3<tm1b(EUCOMM)Hmgu>
- Mark4: Mark4<em1(IMPC)Mbp>/Mark4<em1(IMPC)Mbp>
- Marveld3 (MARVEL (membrane-associating) domain containing 3): Marveld3<em1(IMPC)Ccpcz>/Marveld3<em1(IMPC)Ccpcz>
- Mb21d2: Mb21d2<em1(IMPC)Mbp>/Mb21d2<em1(IMPC)Mbp>
- Mboat2: Mboat2<em1(IMPC)Mbp>/Mboat2<em1(IMPC)Mbp>
- Mcidas: Mcidas<em2(IMPC)Tcp>/Mcidas<em2(IMPC)Tcp>
- Med28: Med28<tm1.1(KOMP)Vlcg>/Med28<+>
- Meis3: Meis3<tm1b(EUCOMM)Hmgu>/Meis3<tm1b(EUCOMM)Hmgu>
- Metrn: Metrn<em1(IMPC)Mbp>/Metrn<em1(IMPC)Mbp>
- Mettl14: Mettl14<em1(IMPC)Tcp>/Mettl14<+>
- Mfge8: Mfge8<tm1Osa>/Mfge8<tm1Osa> PMID:15155946
- Mfsd8: Mfsd8<tm1a(EUCOMM)Hmgu>/Mfsd8<tm1a(EUCOMM)Hmgu> PMID:24423645
- Mgat4d: Mgat4d<tm1b(KOMP)Wtsi>/Mgat4d<tm1b(KOMP)Wtsi>
- MGI:3641657: Gm10800<em1(IMPC)Mbp>/Gm10800<em1(IMPC)Mbp>
- Mgst2 (microsomal glutathione S-transferase 2): Mgst2<em1(IMPC)Mbp>/Mgst2<em1(IMPC)Mbp>
- Mid2 (midline 2): Mid2<tm1b(KOMP)Wtsi>/Y
- Mitf: Mitf<mi-di>/Mitf<mi-di> PMID:4092923
- Mlkl: Mlkl<em1(IMPC)Ccpcz>/Mlkl<em1(IMPC)Ccpcz>
- Mllt10: Mllt10<em1(IMPC)Mbp>/Mllt10<+>
- Mmab: Mmab<em1(IMPC)Hmgu>/Mmab<+>
- Mmp13: Mmp13<em1(IMPC)Ccpcz>/Mmp13<em1(IMPC)Ccpcz>
- Mmp2: Mmp2<em1(IMPC)Mbp>/Mmp2<em1(IMPC)Mbp>
- Mmp20: Mmp20<em1(IMPC)Ccpcz>/Mmp20<em1(IMPC)Ccpcz>
- Mpig6b: Mpig6b<tm1.1(KOMP)Vlcg>/Mpig6b<tm1.1(KOMP)Vlcg>
- Mpl: Mpl<em1(IMPC)Ccpcz>/Mpl<+>
- Mpp1: Mpp1<em1(IMPC)Ccpcz>/Mpp1<em1(IMPC)Ccpcz>
- Mpv17l2 (MPV17 mitochondrial membrane protein-like 2): Mpv17l2<tm1.1(KOMP)Mbp>/Mpv17l2<tm1.1(KOMP)Mbp>
- Mpzl3: Mpzl3<rc>/Mpzl3<rc> PMID:15482472
- Mroh8: Mroh8<em1(IMPC)Ccpcz>/Mroh8<em1(IMPC)Ccpcz>
- Msi2: Msi2<em1(IMPC)Mbp>/Msi2<em1(IMPC)Mbp>
- Mtap: Mtap<em1(IMPC)Mbp>/Mtap<+>
- Myb: Myb<boo>/Myb<boo> PMID:20610815
- Myct1: Myct1<em1(IMPC)Mbp>/Myct1<em1(IMPC)Mbp>
- Naa10: Naa10<em1(IMPC)Mbp>/Naa10<em1(IMPC)Mbp>; Naa10<em1(IMPC)Mbp>/Y
- Nalcn (sodium leak channel, non-selective): Nalcn<em1(IMPC)Mbp>/Nalcn<+>
- Napa: Napa<em1(IMPC)Ccpcz>/Napa<+>
- Nav1: Nav1<em1(IMPC)Mbp>/Nav1<em1(IMPC)Mbp>
- Ncf1: Ncf1<em1(IMPC)Mbp>/Ncf1<em1(IMPC)Mbp>
- Ncoa2: Ncoa2<em1(IMPC)Mbp>/Ncoa2<+>
- Ncor2: Ncor2<tm1Rev>/Ncor2<tm1Rev> PMID:24191050
- Nemp1: Nemp1<em1(IMPC)Mbp>/Nemp1<em1(IMPC)Mbp>
- Nemp2: Nemp2<em1(IMPC)Tcp>/Nemp2<em1(IMPC)Tcp>
- Neurl4: Neurl4<em1(IMPC)Mbp>/Neurl4<em1(IMPC)Mbp>
- Nfe2 (nuclear factor, erythroid derived 2): Nfe2<em1(IMPC)Ccpcz>/Nfe2<+>
- Nfil3: Nfil3<tm1.1(KOMP)Vlcg>/Nfil3<tm1.1(KOMP)Vlcg>
- Nfkb2: Nfkb2<xdr>/Nfkb2<xdr> PMID:12391023; Nfkb2<tm2Brv>/Nfkb2<tm2Brv> PMID:9432976
- Nhsl2: Nhsl2<em1(IMPC)Tcp>/Nhsl2<em1(IMPC)Tcp>
- Niban1: Niban1<em1(IMPC)Ccpcz>/Niban1<em1(IMPC)Ccpcz>
- Nkx2-3: Nkx2-3<tm1Hha>/Nkx2-3<tm1Hha> PMID:10790368
- Nodal: Nodal<tm1Hmd>/Nodal<tm1Hmd> PMID:12654299
- Nol3: Nol3<em1(IMPC)Mbp>/Nol3<em1(IMPC)Mbp>
- Nos3: Nos3<em1(IMPC)Mbp>/Nos3<em1(IMPC)Mbp>
- Npy1r: Npy1r<tm1.1Wpg>/Npy1r<tm1.1Wpg> PMID:16330815
- Nsmce1: Nsmce1<em1(IMPC)Wtsi>/Nsmce1<+>
- Nt5e: Nt5e<em1(IMPC)Mbp>/Nt5e<em1(IMPC)Mbp>
- Ntn4: Ntn4<tm1b(KOMP)Wtsi>/Ntn4<tm1b(KOMP)Wtsi>
- Nub1 (negative regulator of ubiquitin-like proteins 1): Nub1<tm1b(EUCOMM)Hmgu>/Nub1<tm1b(EUCOMM)Hmgu>
- Nucb1 (nucleobindin 1): Nucb1<em1(IMPC)Mbp>/Nucb1<em1(IMPC)Mbp>
- Nuggc: Nuggc<em1(IMPC)Ccpcz>/Nuggc<em1(IMPC)Ccpcz>
- Nup155: Nup155<em1(IMPC)Mbp>/Nup155<+>
- Nxnl2: Nxnl2<em1(IMPC)Ccpcz>/Nxnl2<+>; Nxnl2<em1(IMPC)Ccpcz>/Nxnl2<em1(IMPC)Ccpcz>
- Oas1c (2'-5' oligoadenylate synthetase 1C): Oas1c<em1(IMPC)Ccpcz>/Oas1c<em1(IMPC)Ccpcz>
- Odad3: Odad3<tm1b(EUCOMM)Hmgu>/Odad3<tm1b(EUCOMM)Hmgu> PMID:31383820
- Odaph: Odaph<em1(IMPC)Ccpcz>/Odaph<em1(IMPC)Ccpcz>
- Or1e1c: Or1e1c<em1(IMPC)Mbp>/Or1e1c<em1(IMPC)Mbp>
- Or9g4: Or9g4<em1(IMPC)Mbp>/Or9g4<em1(IMPC)Mbp>
- Ormdl3: Ormdl3<em1Quli>/Ormdl3<em1Quli> PMID:28747345
- Otop1: Otop1<em1(IMPC)Ccpcz>/Otop1<em1(IMPC)Ccpcz>
- Otulin: Otulin<em1(IMPC)Bay>/Otulin<+>
- Pabir2: Pabir2<em1(IMPC)Ccpcz>/Y; Pabir2<em1(IMPC)Ccpcz>/Pabir2<em1(IMPC)Ccpcz>
- Padi4: Padi4<em1(IMPC)Mbp>/Padi4<em1(IMPC)Mbp>
- Pals2: Pals2<em1(IMPC)Rbrc>/Pals2<em1(IMPC)Rbrc>
- Pank2: Pank2<em1(IMPC)Ccpcz>/Pank2<em1(IMPC)Ccpcz>
- Parp1: Parp1<em1(IMPC)Ccpcz>/Parp1<em1(IMPC)Ccpcz>
- Parva: Parva<em1(IMPC)Ccpcz>/Parva<+>
- Pcgf2 (polycomb group ring finger 2): Pcgf2<tm1b(KOMP)Mbp>/Pcgf2<+>
- Pdcd6ip: Pdcd6ip<em1(IMPC)Mbp>/Pdcd6ip<em1(IMPC)Mbp>
- Pdha2: Pdha2<em1(IMPC)Bay>/Pdha2<em1(IMPC)Bay>
- Pdik1l (PDLIM1 interacting kinase 1 like): Pdik1l<em1(IMPC)Mbp>/Pdik1l<em1(IMPC)Mbp>
- Pdk2 (pyruvate dehydrogenase kinase, isoenzyme 2): Pdk2<em1(IMPC)Mbp>/Pdk2<em1(IMPC)Mbp>
- Pdlim7: Pdlim7<em1(IMPC)Mbp>/Pdlim7<em1(IMPC)Mbp>
- Peli1: Peli1<tm1b(EUCOMM)Wtsi>/Peli1<tm1b(EUCOMM)Wtsi>
- Pfdn1: Pfdn1<Gt(GTR1.3)1Rul>/Pfdn1<Gt(GTR1.3)1Rul> PMID:18566413
- Pglyrp4: Pglyrp4<em1(IMPC)Ccpcz>/Pglyrp4<em1(IMPC)Ccpcz>
- Phactr1: Phactr1<em1(IMPC)Mbp>/Phactr1<em1(IMPC)Mbp>
- Pierce1: Pierce1<Gt(OST3440)Lex>/Pierce1<Gt(OST3440)Lex> PMID:27305836
- Pikfyve: Pikfyve<Gt(AT0926)Wtsi>/Pikfyve<Gt(AT0926)Wtsi> PMID:23047693
- Pitx2: Pitx2<tm1Rsd>/Pitx2<tm1Rsd> PMID:10499586
- Pja2: Pja2<tm1b(EUCOMM)Wtsi>/Pja2<tm1b(EUCOMM)Wtsi>; Pja2<tm1b(EUCOMM)Wtsi>/Pja2<+>
- Pknox2: Pknox2<em1(IMPC)Ccpcz>/Pknox2<em1(IMPC)Ccpcz>
- Pla2g15: Pla2g15<tm1.1Jash>/Pla2g15<tm1.1Jash> PMID:16880524
- Pla2g5: Pla2g5<em1(IMPC)Ccpcz>/Pla2g5<em1(IMPC)Ccpcz>
- Plaat3: Plaat3<em1(IMPC)Tcp>/Plaat3<em1(IMPC)Tcp>
- Plcb1: Plcb1<em1(IMPC)Mbp>/Plcb1<+>
- Plcb2: Plcb2<tm1b(KOMP)Wtsi>/Plcb2<tm1b(KOMP)Wtsi>
- Pld4: Pld4<em1(IMPC)Mbp>/Pld4<em1(IMPC)Mbp>
- Plxna4: Plxna4<em1(IMPC)Mbp>/Plxna4<em1(IMPC)Mbp>
- Plxnc1: Plxnc1<em1(IMPC)Mbp>/Plxnc1<em1(IMPC)Mbp>
- Pnpla5: Pnpla5<em1(IMPC)Mbp>/Pnpla5<em1(IMPC)Mbp>
- Podxl2 (podocalyxin-like 2): Podxl2<tm1.1(KOMP)Vlcg>/Podxl2<tm1.1(KOMP)Vlcg>
- Pole2: Pole2<em1(IMPC)Mbp>/Pole2<+>
- Polq: Polq<em1(IMPC)Mbp>/Polq<em1(IMPC)Mbp>
- Pomc: Pomc<em1(IMPC)Rbrc>/Pomc<+>
- Ppia: Ppia<em1(IMPC)Mbp>/Ppia<em1(IMPC)Mbp>
- Ppp2r5c: Ppp2r5c<em1(IMPC)Mbp>/Ppp2r5c<em1(IMPC)Mbp>
- Ppt1: Ppt1<tm1Aj>/Ppt1<tm1Aj> PMID:15649713
- Ppt2: Ppt2<tm1Hof>/Ppt2<tm1Hof> PMID:14528005
- Pramel12: Pramel12<em1(IMPC)Mbp>/Pramel12<em1(IMPC)Mbp>
- Prdm13: Prdm13<em1(IMPC)Tcp>/Prdm13<em1(IMPC)Tcp>
- Prdm8: Prdm8<em1(IMPC)Wtsi>/Prdm8<+>
- Prdx1: Prdx1<tm1Rave>/Prdx1<tm1Rave> PMID:12891360
- Prkab1: Prkab1<tm1b(KOMP)Wtsi>/Prkab1<tm1b(KOMP)Wtsi>
- Prkdc: Prkdc<tm1Gcl>/Prkdc<tm1Gcl> PMID:9990036
- Prnp: Prnp<tm3(PRNP*129V)Tkit>/Prnp<tm3(PRNP*129V)Tkit> PMID:17709374
- Proser2: Proser2<em1(IMPC)Ccpcz>/Proser2<em1(IMPC)Ccpcz>
- Prrg4: Prrg4<em1(IMPC)Mbp>/Prrg4<em1(IMPC)Mbp>
- Prss21: Prss21<em1(IMPC)Ccpcz>/Prss21<+>
- Prss33: Prss33<em1(IMPC)Ccpcz>/Prss33<em1(IMPC)Ccpcz>
- Prss35: Prss35<em1(IMPC)Ccpcz>/Prss35<em1(IMPC)Ccpcz>
- Prss48: Prss48<em1(IMPC)Ccpcz>/Prss48<em1(IMPC)Ccpcz>
- Prss55: Prss55<em1(IMPC)Ccpcz>/Prss55<em1(IMPC)Ccpcz>
- Psca: Psca<tm1b(EUCOMM)Hmgu>/Psca<tm1b(EUCOMM)Hmgu>
- Psd: Psd<em1(IMPC)Mbp>/Psd<em1(IMPC)Mbp>
- Psmb11: Psmb11<em1(IMPC)Ccpcz>/Psmb11<em1(IMPC)Ccpcz>
- Pspc1 (paraspeckle protein 1): Pspc1<em1(IMPC)Mbp>/Pspc1<em1(IMPC)Mbp>
- Pstpip1: Pstpip1<em1(IMPC)Ccpcz>/Pstpip1<em1(IMPC)Ccpcz>
- Ptchd1: Ptchd1<tm1b(KOMP)IcsOrl>/Y
- Ptf1a: Ptf1a<tm1Pkwe>/Ptf1a<tm1Pkwe> PMID:9851981
- Ptp4a3: Ptp4a3<em1(IMPC)Mbp>/Ptp4a3<em1(IMPC)Mbp>
- Ptpn2: Ptpn2<tm1Mtr>/Ptpn2<tm1Mtr> PMID:9271584
- Ptprz1: Ptprz1<em1(IMPC)Ccpcz>/Ptprz1<em1(IMPC)Ccpcz>
- Pura: Pura<tm1Kkh>/Pura<tm1Kkh> PMID:12972605
- Rac1: Rac1<em1(IMPC)Mbp>/Rac1<+>
- Rad50: Rad50<tm2Jpt>/Rad50<tm2Jpt> PMID:12208847
- Radil: Radil<em1(IMPC)Tcp>/Radil<em1(IMPC)Tcp>
- Rag2: Rag2<tm1Fwa>/Rag2<tm1Fwa> PMID:1547487; Rag2<tm1Avla>/Rag2<tm1Avla> PMID:17476358
- Rasa3: Rasa3<scat>/Rasa3<scat> PMID:22773809
- Rbbp4: Rbbp4<em1(IMPC)Mbp>/Rbbp4<+>
- Rbm10: Rbm10<em1(IMPC)Mbp>/Rbm10<+>
- Rbm22: Rbm22<em1(IMPC)Mbp>/Rbm22<+>
- Rel: Rel<tm1Brv>/Rel<tm1Brv> PMID:9529314
- Rela: Rela<tm2.1Gho>/Rela<tm2.1Gho> PMID:20713516
- Retreg2: Retreg2<em2(IMPC)Ccpcz>/Retreg2<em2(IMPC)Ccpcz>
- Rffl: Rffl<em1(IMPC)Ccpcz>/Rffl<em1(IMPC)Ccpcz>
- Rfk: Rfk<em1(IMPC)Mbp>/Rfk<+>
- Rgl1 (ral guanine nucleotide dissociation stimulator,-like 1): Rgl1<em1(IMPC)Mbp>/Rgl1<+>
- Rgs13: Rgs13<tm1.1Jhk>/Rgs13<tm1.1Jhk> PMID:23533672
- Rmrp: Rmrp<em1(IMPC)Ccpcz>/Rmrp<+>
- Rnase11: Rnase11<em1(IMPC)Mbp>/Rnase11<em1(IMPC)Mbp>
- Rnd2: Rnd2<em1(IMPC)Mbp>/Rnd2<em1(IMPC)Mbp>
- Rnf10: Rnf10<tm1b(KOMP)Wtsi>/Rnf10<tm1b(KOMP)Wtsi>
- Rnf168: Rnf168<tm2b(EUCOMM)Hmgu>/Rnf168<tm2b(EUCOMM)Hmgu>
- Rnf223: Rnf223<em1(IMPC)Ccpcz>/Rnf223<em1(IMPC)Ccpcz>
- Rnf5: Rnf5<tm1.1(KOMP)Vlcg>/Rnf5<tm1.1(KOMP)Vlcg>
- Rnft2: Rnft2<tm1b(EUCOMM)Hmgu>/Rnft2<tm1b(EUCOMM)Hmgu>
- Ror1: Ror1<em1(IMPC)Ccpcz>/Ror1<+>
- Rpe: Rpe<em1(IMPC)Mbp>/Rpe<+>
- Rpl12 (ribosomal protein L12): Rpl12<em1(IMPC)Mbp>/Rpl12<+>
- Rps19bp1 (ribosomal protein S19 binding protein 1): Rps19bp1<tm1.1(KOMP)Wtsi>/Rps19bp1<+>
- Rttn: Rttn<em1(IMPC)Tcp>/Rttn<+>
- Rubcn (RUN domain and cysteine-rich domain containing, Beclin 1-interacting protein): Rubcn<em1Dgre>/Rubcn<em1Dgre> PMID:27096368
- S100a3: S100a3<em1(IMPC)Mbp>/S100a3<em1(IMPC)Mbp>
- Sack1h: Fam83h<em2(IMPC)Ccpcz>/Fam83h<+>
- Sacs: Sacs<em1(IMPC)Tcp>/Sacs<em1(IMPC)Tcp>
- Scarf1: Scarf1<tm1Tkms>/Scarf1<tm1Tkms> PMID:23892722
- Sele: Sele<tm1Alb>/Sele<tm1Alb> PMID:9329976
- Selp: Selp<tm1Bay>/Selp<tm1Bay> PMID:9329976
- Serpinb9: Serpinb9<em1(IMPC)Ccpcz>/Serpinb9<em1(IMPC)Ccpcz>
- Serpinf1: Serpinf1<tm1e.1(KOMP)Wtsi>/Serpinf1<tm1e.1(KOMP)Wtsi>
- Sfn: Sfn<tm1Mak>/Sfn<tm1Mak> PMID:21205887
- Sharpin: Sharpin<cpdm>/Sharpin<cpdm> PMID:10201907
- Shld1: Shld1<em1(IMPC)Mbp>/Shld1<em1(IMPC)Mbp>
- Six1: Six1<em1(IMPC)Mbp>/Six1<+>
- Skic8: Skic8<em1(IMPC)Tcp>/Skic8<+>
- Slc11a1: Slc11a1<em1(IMPC)Mbp>/Slc11a1<em1(IMPC)Mbp>
- Slc12a5: Slc12a5<em1(IMPC)Mbp>/Slc12a5<+>
- Slc20a1: Slc20a1<tm1Lbek>/Slc20a1<tm1Lbek> PMID:23190530
- Slc22a29: Slc22a29<em1(IMPC)Mbp>/Slc22a29<em1(IMPC)Mbp>
- Slc29a3: Slc29a3<em1(IMPC)Mbp>/Slc29a3<em1(IMPC)Mbp>
- Slc2a10: Slc2a10<G128E>/Slc2a10<G128E> PMID:19028722
- Slc37a4: Slc37a4<tm1Jyc>/Slc37a4<tm1Jyc> PMID:12925567
- Slc38a7: Slc38a7<em1(IMPC)Ccpcz>/Slc38a7<em1(IMPC)Ccpcz>
- Slc3a1: Slc3a1<tm1.1(KOMP)Vlcg>/Slc3a1<tm1.1(KOMP)Vlcg>
- Slc51b: Slc51b<em1(IMPC)Mbp>/Slc51b<em1(IMPC)Mbp>
- Slc9b1: Slc9b1<em1(IMPC)Mbp>/Slc9b1<em1(IMPC)Mbp>
- Slitrk5 (SLIT and NTRK-like family, member 5): Slitrk5<em1(IMPC)Mbp>/Slitrk5<em1(IMPC)Mbp>
- Smg6: Smg6<em1(IMPC)Mbp>/Smg6<+>
- Socs1: Socs1<tm1Kish>/Socs1<tm1Kish> PMID:9861011
- Sord: Sord<em1(IMPC)Ccpcz>/Sord<em1(IMPC)Ccpcz>
- Sox14: Sox14<em1(IMPC)Ccpcz>/Sox14<+>; Sox14<em1(IMPC)Ccpcz>/Sox14<em1(IMPC)Ccpcz>
- Spdye4b: Spdye4b<tm3b(EUCOMM)Wtsi>/Spdye4b<tm3b(EUCOMM)Wtsi>
- Spi1: Spi1<tm1.1Dgt>/Spi1<tm1.1Dgt> PMID:15146183; Spi1<tm1.3Dgt>/Spi1<tm1.3Dgt> PMID:15146183
- Spink13: Spink13<em1(IMPC)Ccpcz>/Spink13<em1(IMPC)Ccpcz>
- Spmip2: Spmip2<tm1b(EUCOMM)Hmgu>/Spmip2<tm1b(EUCOMM)Hmgu>
- Spo11: Spo11<tm2b(KOMP)Wtsi>/Spo11<tm2b(KOMP)Wtsi>
- Spred1: Spred1<em1(IMPC)Ccpcz>/Spred1<em1(IMPC)Ccpcz>
- Spta1: Spta1<ihj>/Spta1<ihj>; Spta1<sph-ha>/Spta1<sph-ha> PMID:7059672; Spta1<sph>/Spta1<sph> PMID:7059672
- Sstr2: Sstr2<em1(IMPC)Mbp>/Sstr2<em1(IMPC)Mbp>
- Ssu2: Ssu2<em1(IMPC)Ccpcz>/Ssu2<em1(IMPC)Ccpcz>
- St8sia6: St8sia6<em1(IMPC)Mbp>/St8sia6<em1(IMPC)Mbp>
- Stag1: Stag1<em1(IMPC)Mbp>/Stag1<+>
- Steap3: Steap3<tm1.1Atel>/Steap3<tm1.1Atel> PMID:18617898
- Stim1: Stim1<em1(IMPC)Mbp>/Stim1<+>
- Sting1: Sting1<em1Jmin>/Sting1<+> PMID:28951494
- Sugp1: Sugp1<em1(IMPC)Mbp>/Sugp1<+>
- Sult1a1: Sult1a1<em1(IMPC)Ccpcz>/Sult1a1<em1(IMPC)Ccpcz>
- Sun5: Sun5<em1(IMPC)Mbp>/Sun5<em1(IMPC)Mbp>
- Syngr1: Syngr1<em1(IMPC)Ccpcz>/Syngr1<em1(IMPC)Ccpcz>
- t: t<AE5>/t<AE5> PMID:1003081
- Tas2r131: Tas2r131<em1(IMPC)Bay>/Tas2r131<em1(IMPC)Bay>
- Tas2r139: Tas2r139<em1(IMPC)Mbp>/Tas2r139<em1(IMPC)Mbp>
- Tcaf2: Tcaf2<em1(IMPC)Ccpcz>/Tcaf2<em1(IMPC)Ccpcz>
- Tcf21 (transcription factor 21): Tcf21<em1(IMPC)Mbp>/Tcf21<+>
- Tcirg1: Tcirg1<tm1Utku>/Tcirg1<tm1Utku> PMID:15294947
- Tet2: Tet2<Gt(AN0709)Wtsi>/Tet2<Gt(AN0709)Wtsi> PMID:21723201; Tet2<Gt(AN0709)Wtsi>/Tet2<+> PMID:21723201
- Tgfbr3: Tgfbr3<tm1Stv>/Tgfbr3<tm1Stv> PMID:12773577
- Thbd: Thbd<tm1Wlr>/Thbd<tm2Rdr> PMID:11557684; Thbd<tm1Wlr>/Thbd<tm1Wlr> PMID:11557684
- Thbs2: Thbs2<em1(IMPC)Mbp>/Thbs2<em1(IMPC)Mbp>
- Thoc1: Thoc1<em1(IMPC)Ccpcz>/Thoc1<+>
- Timm13: Timm13<em1(IMPC)Tcp>/Timm13<+>
- Tincr: Tincr<em1(IMPC)Ccpcz>/Tincr<em1(IMPC)Ccpcz>
- Tiparp: Tiparp<tm1b(EUCOMM)Wtsi>/Tiparp<tm1b(EUCOMM)Wtsi>
- Tkfc: Tkfc<em1(IMPC)Ccpcz>/Tkfc<em1(IMPC)Ccpcz>
- Tle3: Tle3<em1(IMPC)Mbp>/Tle3<em1(IMPC)Mbp>
- Tmc7: Tmc7<em1(IMPC)Mbp>/Tmc7<em1(IMPC)Mbp>
- Tmcc2: Tmcc2<em1(IMPC)Mbp>/Tmcc2<+>
- Tmem248: Tmem248<tm1.1(KOMP)Vlcg>/Tmem248<tm1.1(KOMP)Vlcg>
- Tmem45a: Tmem45a<em1(IMPC)Mbp>/Tmem45a<em1(IMPC)Mbp>
- Tmprss2: Tmprss2<em1(IMPC)Ccpcz>/Tmprss2<em1(IMPC)Ccpcz>
- Tnf: Lta/Tnf<tm1Jods>/Lta/Tnf<tm1Jods> PMID:9368616; Ltb/Tnf<tm1.1Dvk>/Ltb/Tnf<tm1.1Dvk> PMID:10586051; Lta/Tnf<tm1Eug>/Lta/Tnf<tm1Eug> PMID:8671586; 1 more
- Tnfaip8l1 (tumor necrosis factor, alpha-induced protein 8-like 1): Tnfaip8l1<em1(IMPC)Mbp>/Tnfaip8l1<em1(IMPC)Mbp>
- Tnfaip8l2: Tnfaip8l2<tm1Yhcn>/Tnfaip8l2<tm1Yhcn> PMID:18455983
- Tnfrsf13b: Tnfrsf13b<tm1Vmd>/Tnfrsf13b<tm1Vmd> PMID:11429549
- Tnfsf11 (tumor necrosis factor (ligand) superfamily, member 11): Tnfsf11<tm1Ywc>/Tnfsf11<tm1Ywc> PMID:11085748
- Tom1l2: Tom1l2<Gt(XG909)Byg>/Tom1l2<Gt(XG909)Byg> PMID:18343975
- Top2b: Top2b<em1(IMPC)Mbp>/Top2b<+>
- Tox: Tox<tm1.1Kay>/Tox<tm1.1Kay> PMID:20818394
- Tph2: Tph2<em1(IMPC)Mbp>/Tph2<em1(IMPC)Mbp>
- Tpp2: Tpp2<tm1.1Gnie>/Tpp2<tm1.1Gnie> PMID:18362329
- Tppp3: Tppp3<em1(IMPC)Ccpcz>/Tppp3<+>
- Traf6: Traf6<tm1Ywc>/Traf6<tm1Ywc> PMID:14499111
- Trak1 (trafficking protein, kinesin binding 1): Trak1<em1(IMPC)Ccpcz>/Trak1<+>
- Trappc2l: Trappc2l<em1(IMPC)Mbp>/Trappc2l<em1(IMPC)Mbp>
- Trex1: Trex1<em1(IMPC)Ccpcz>/Trex1<+>; Trex1<em1(IMPC)Ccpcz>/Trex1<em1(IMPC)Ccpcz>
- Trim58 (tripartite motif-containing 58): Trim58<em1(IMPC)Mbp>/Trim58<em1(IMPC)Mbp>
- Trp53: Trp53<tm1.1Manf>/Trp53<tm1.1Manf> PMID:24013501
- Tspan32: Tspan32<em1(IMPC)Mbp>/Tspan32<em1(IMPC)Mbp>
- Tspan33: Tspan33<tm1Stsa>/Tspan33<tm1Stsa> PMID:17158226
- Ttll11: Ttll11<em1(IMPC)Ccpcz>/Ttll11<em1(IMPC)Ccpcz>
- Twist2: Twist2<tm1(cre)Dor>/Twist2<tm1(cre)Dor> PMID:12553906
- Ube2n (ubiquitin-conjugating enzyme E2N): Ube2n<em1(IMPC)Ccpcz>/Ube2n<+>
- Ubqln4: Ubqln4<em1(IMPC)Mbp>/Ubqln4<em1(IMPC)Mbp>
- Ubtf: Ubtf<em1(IMPC)Mbp>/Ubtf<+>
- Ulk3: Ulk3<em2(IMPC)Tcp>/Ulk3<em2(IMPC)Tcp>
- Vamp4: Vamp4<em1(IMPC)Ccpcz>/Vamp4<em1(IMPC)Ccpcz>
- Vcan: Vcan<em2(IMPC)Mbp>/Vcan<+>
- Vldlr: Vldlr<em1(IMPC)Mbp>/Vldlr<em1(IMPC)Mbp>
- Vnn3: Vnn3<em1(IMPC)Ccpcz>/Vnn3<em1(IMPC)Ccpcz>
- Vrk3: Vrk3<em1(IMPC)Mbp>/Vrk3<em1(IMPC)Mbp>
- Wdfy3: Wdfy3<em1(IMPC)Mbp>/Wdfy3<+>
- Wdr27: Wdr27<em1(IMPC)Ccpcz>/Wdr27<em1(IMPC)Ccpcz>
- Wipf1: Wipf1<tm1Geha>/Wipf1<tm1Geha> PMID:17086554
- Wnt2b (wingless-type MMTV integration siteWNT): Wnt2b<tm1b(EUCOMM)Wtsi>/Wnt2b<tm1b(EUCOMM)Wtsi>
- Wnt3a: Wnt3a<em1(IMPC)Ccpcz>/Wnt3a<+>
- Wrn: Wrn<em1(IMPC)Ccpcz>/Wrn<em1(IMPC)Ccpcz>
- Xpo5 (exportin 5): Xpo5<em1(IMPC)Mbp>/Xpo5<+>
- Xrcc5: Xrcc5<em1(IMPC)Ccpcz>/Xrcc5<em1(IMPC)Ccpcz>
- Yipf6: Yipf6<em1(IMPC)Mbp>/Yipf6<em1(IMPC)Mbp>
- Zbtb16: Zbtb16<em1(IMPC)Mbp>/Zbtb16<em1(IMPC)Mbp>
- Zc3h8: Zc3h8<em1(IMPC)Ccpcz>/Zc3h8<+>
- Zcrb1: Zcrb1<em1(IMPC)Ccpcz>/Zcrb1<+>
- Zfand6: Zfand6<em1(IMPC)Mbp>/Zfand6<em1(IMPC)Mbp>
- Zfat: Zfat<em1(IMPC)Ccpcz>/Zfat<+>
- Zfp142: Zfp142<tm1b(EUCOMM)Wtsi>/Zfp142<tm1b(EUCOMM)Wtsi>
- Zfp236: Zfp236<em1(IMPC)Mbp>/Zfp236<+>
- Zfp281: Zfp281<em1(IMPC)Mbp>/Zfp281<+>
- Zfp354a: Zfp354a<em1(IMPC)Mbp>/Zfp354a<em1(IMPC)Mbp>
- Zfp488: Zfp488<em1(IMPC)Bay>/Zfp488<em1(IMPC)Bay>
- Zfpm1: Zfpm1<tm1.1Esv>/Zfpm1<tm1.1Esv> PMID:20010697
- Zic2: Zic2<iso>/Zic2<iso> PMID:29992973
- Zkscan7: Zkscan7<em1(IMPC)Mbp>/Zkscan7<em1(IMPC)Mbp>

Phenotype: abnormal spleen morphology
any structural anomaly of the organ that functions to filter blood and to store red corpuscles and platelets
Identifier: MP:0000689
Synonyms: abnormal spleen structure; abnormal splenic morphology
Parent terms: is a abnormal hematopoietic system morphology/development; is a abnormal immune system organ morphology
Child terms with annotated genes: absent spleen (34); abnormal spleen size (1174); abnormal spleen red pulp morphology (107); abnormal spleen white pulp morphology (286); accessory spleen (8); abnormal spleen iron level (34); abnormal splenic cell ratio (45); pale spleen (7); abnormal spleen development (5); abnormal splenocyte morphology (57); spleen vascular congestion (3); spleen fibrosis (3); dark spleen (8)
